Organism: Mus musculus
Source: miEAA, miRPathDB GO Biological process mature

microRNAs (3):
mmu-miR-196a-5p, mmu-miR-196b-5p, mmu-miR-331-5p

microRNA set: response to amino acid starvation
